Set: MP_ABNORMAL_SKIN_COLORATION
Species: Mus musculus
Database: MSigDB 2026.2.Mm, Mammalian Phenotype Ontology
Description: a variation in an expected skin color or complexion that may be due to inflammation, pigment defects or other causes
Exact source: MP:0011239

Members (190):
1700012B09Rik, 9930012K11Rik, a, Acd, Adamts20, Adamts9, Aebp2, Afg1l, Agap1, Alk, Anapc13, Anapc15, Ank1, Ap3b1, Arpc1b, Ascl1, Ash2l, Atp13a3, Atp7a, Axin2, Bace2, Barx2, Bcl7a, Bloc1s3, Bloc1s5,
Braf, Brca1, Btbd16, Casp14, Cav3, Cbl, Ces1f, Chfr, Chrna5, Chrng, Cilp, Cox5b, Cox7c, Ctla4, Dact2, Dcaf15, Ddx39a, Dnah1, Dock7, Dppa1, Dsg4, Dst, Ece1, Eda, Edaradd,
Ednrb, Egfr, Eif4enif1, En1, Enpp1, Ephb4, Fgfr2, Flywch1, Fmnl3, Foxj3, Foxn1, Frmd4b, Fryl, Fscn1, G3bp1, Gabrb3, Gcdh, Gdpd5, Gjb3, Gna11, Gnaq, Gpr173, Gpr25, Gstm4, Gt(ROSA)26Sor,
Gys1, Hcfc1, Hibadh, Hps1, Hps4, Hps5, Hps6, Igfbp7, Ikbkg, Inpp5a, Irx6, Itgb8, Itsn1, Jtb, Kdf1, Kif2c, Kit, Kitl, Krt1, Krt2, Krt26, Krt35, Krt4, Krt76, Kyat1,
Lamtor5, Ldlrad1, Lmna, Lrrc51, Lrrfip1, Lyst, Mc1r, Mcoln3, Mdm2, Mdm4, Mgrn1, Mir100, Mitf, Mmp11, Mmp15, Mogs, Mpzl3, Msmb, Mtmr6, Muc5ac, Myh10, Myo10, Myo5a, Mysm1, Nanos2,
Ndufs7, Nek10, Nf1, Oca2, Pak6, Pax3, Pfas, Pfdn5, Polh, Polr1f, Ppara, Psca, Ptpn6, Qsox1, Rab27a, Rab38, Rack1, Rad50, Rag1, Recql4, Rnf34, Rpl27a, Rplp1, Rps12, Rps19,
Rps19bp1, Rps20, S1pr3, Sbk1, Slc24a3, Slc24a5, Slc45a2, Smarcb1, Snai2, Sox10, Spag9, Spata31d1c, Spred1, Spta1, Susd1, Svep1, Tal1, Tarbp1, Tas2r131, Tbccd1, Ten1, Tm4sf5, Tmem163, Tmem175, Tpcn2,
Traf6, Trib1, Trp53, Ttc7, Tyr, Ubxn7, Vangl1, Wbp1l, Zfp141, Zfp148, Zfp395, Zfp609, Zfp831, Zfp91, Zscan21
